microRNA set: SLC9A3R2
Species: Homo sapiens
Database: miEAA, NPInter mature

microRNAs (14):
hsa-miR-424-3p hsa-miR-214-3p hsa-miR-16-1-3p hsa-miR-6838-5p hsa-miR-195-3p hsa-miR-30a-3p hsa-miR-497-3p hsa-miR-4291 hsa-miR-30e-3p hsa-miR-125b-5p hsa-miR-30d-3p hsa-miR-15a-3p hsa-miR-15b-3p hsa-miR-761
